Ku70:Ku80 complex
Danio rerio, Gene Ontology annotations

Heterodimeric protein complex composed of a 70 kDa and a 80 kDa subunit, binds DNA through a channel formed by the heterodimer. Functions in DNA double stranded break repair, chromosome maintenance, transcription regulation, V(D)J recombination, and activation of DNA-PK.

Identifier: GO:0043564
Synonyms: Ku70:Ku80 heterodimer
Parent terms: is a nuclear protein-containing complex
Aspect: cellular component
Evidence codes: IBA biological aspect of ancestor; IEA electronic annotation

Genes annotated directly (2):
- xrcc6 (X-ray repair cross complementing 6): part of, IEA; IBA
- xrcc5 (X-ray repair complementing 5): part of, IEA; IBA
